Organism: Homo sapiens
Source: RegNetwork

Targets (1):
MAOB

Regulator: CDCA7L (cell division cycle associated 7 like)
